ABpraapppp
Caenorhabditis elegans, WormBase anatomy annotations

embryonic cell

Identifier: WBbt:0006608
Parent terms: is a embryonic cell

Genes expressed here (5):
- ten-1 (EGF-like domain-containing protein;Teneurin-1;Tox-GHH domain-containing protein): WBPaper00025239
- elt-6 (Transcription factor elt-6): WBPaper00004833
- nhr-2 (Nuclear hormone receptor family member nhr-2): uncertain, WBPaper00002779
- egl-18 (Putative transcription factor egl-18): WBPaper00004833
- hcp-3 (Histone H3-like centromeric protein hcp-3): uncertain, WBPaper00005281

Genes expressed here: WBPaper00040986 (7):
nhr-171, rbm-26, zip-8, myrf-2, eor-1, cdc-5L, ceh-41

Genes expressed here: enriched, WBPaper00061340 (300):
D1005.2, F46H5.7, R05D3.9, ptr-1, F53F1.2, K08H2.7, pax-3, F58B6.1, F15B9.8, sdz-8, aagr-4, F41C3.2, cht-1, let-4, F46F11.7, F32H2.6, C26F1.1, maoc-1, Y41G9A.5, hgo-1, F40A3.2, noah-1, best-14, daf-22, cyp-13B2,
hxk-1, gst-42, prx-6, F37C4.4, ins-33, zip-12, cbl-1, fbn-1, cest-24, fasn-1, ret-1, ins-34, cki-2, pdi-2, gst-20, dhs-27, F27D9.7, sra-34, fbxa-46, dpy-11, F38B7.2, C07A4.2, C55A6.6, Y38H8A.1, dsl-3,
ham-2, acn-1, acsd-1, hsp-25, T14B4.5, gtnt-29, nab-1, dpy-14, clec-78, nhr-221, K03B8.8, cest-33, rml-5, dpy-10, cutl-2, tdo-2, T19C4.1, igdb-3, K10D3.6, B0393.5, tag-273, asns-2, F48D6.4, F57B9.1, K11H12.7,
Y45F10B.59, ugt-58, prx-13, ptr-23, C47E12.13, F48F7.3, F46G11.6, glam-3, faxc-1, cal-5, gtnt-2, nhr-94, cpg-20, Y41D4B.6, nhr-163, erp-44.2, grsp-3, F31C3.6, txdc-12.2, Y58A7A.2, lact-5, pmpl-1, M03A1.8, C05C8.7, mfsc-1,
acox-1.1, cyp-13B1, R05H11.2, gly-6, prx-2, acbp-3, pod-2, chw-1, elt-3, best-8, F44E2.4, pmt-2, B0205.4, K09G1.1, fig-1, inx-13, K07B1.4, nhr-145, pah-1, dhhc-4, C06C3.4, cyp-34A1, nhx-1, cyp-13A10, nhr-152,
ttr-20, nhr-263, ceeh-1, dpy-2, H41C03.1, dbd-2, nac-1, F58H10.1, unc-52, C31C9.7, F11E6.9, nhr-22, nsy-4, clec-1, dnj-20, lact-8, F46E10.2, col-121, ifa-3, cpt-4, srlf-31, F55C9.5, dpy-3, lips-10, mcu-1,
pgm-2, nlp-31, dct-6, mecr-2, kynu-1, F40H3.3, vab-19, tep-1, Y45F10A.7, dhs-21, str-31, C39B10.7, let-805, ras-2, nnt-1, tag-10, pcbd-1, fkb-7, cysl-2, sma-1, T20B3.1, Y106G6D.8, C17C3.1, Y57G11C.31, C01H6.8,
prx-5, idh-1, F17C8.9, B0365.9, Y23H5B.8, ugt-25, ech-8, nhr-34, acs-5, dpy-7, mup-4, ced-1, C44C1.1, hacl-1, gmap-1, Y73C8B.3, dao-3, F26E4.3, him-8, cpg-24, mlt-11, dpy-17, cpg-8, bus-18, inx-12,
aco-1, hum-4, C29E4.15, noah-2, mlt-8, mab-21, T25B9.1, Y54E5A.8, pals-1, drd-1, vab-3, cyn-6, F55C9.3, gpdh-1, sqt-3, dhs-28, fln-2, R12C12.5, phlp-2, dsl-6, ifb-1, acdh-12, aass-1, spin-1, R148.5,
gpdh-2, ctsa-3.2, C09F9.2, sru-20, aldo-2, alh-10, W09D6.5, H40L08.2, F53B3.5, ZK402.3, nhr-62, ZK669.2, Y110A2AL.4, vgln-1, col-158, hch-1, D1014.2, ptr-25, K02E10.4, sym-1, ugt-60, T28C6.8, Y102A11A.5, Y55B1BL.1, idpp-16,
hadb-1, E04F6.6, fkb-3, T19B10.5, Y41G9A.10, cuti-1, dhs-4, inx-5, T09F5.1, acox-1.2, ctl-2, C48E7.1, prx-3, nhx-3, prx-12, ctg-1, txdc-12.1, ven-1, T05E12.8, lfe-2, rml-4, Y51H4A.24, lpr-7, let-653, lrp-1,
zig-3, nhr-97, npr-42, T24C12.3, rml-3, acdh-11, qdpr-1, gst-12, lam-3, W04H10.6, bus-6, T01D1.8, cpn-2, tbx-11, prx-14, wrt-10, col-76, VC5.2, C26B9.3, B0361.9, gtnt-51, pmp-2, clec-196, mca-2, cyp-29A2
